Signature: StemCell_Song06_52genes
Species: Homo sapiens
Database: GeneSigDB
Description: Supplement Table I: Genes that are up-regulated during differentiation and down-regulated during dedifferentiation by at least 2-fold (p<0.05) in multiple mesenchymal lineages (“Differentiation genes”) *  DAVID annotation.
Tissue: Stem Cell
Study organism: Human
Platform: Affymetrix human genome U133 (HG-U133A and HG-133B)
Source paper: PMID 16574750, SuppTable11

Genes (43):
- ACSL1 (acyl-CoA synthetase long chain family member 1)
- AMD1 (adenosylmethionine decarboxylase 1)
- ANGPTL1 (angiopoietin like 1)
- CEBPA (CCAAT enhancer binding protein alpha)
- CHI3L2 (chitinase 3 like 2)
- CKS2 (CDC28 protein kinase regulatory subunit 2)
- COPS8 (COP9 signalosome subunit 8)
- CXCL13 (C-X-C motif chemokine ligand 13)
- DCN (decorin)
- DCXR (dicarbonyl and L-xylulose reductase)
- EDNRB (endothelin receptor type B)
- ENPP5 (ectonucleotide pyrophosphatase/phosphodiesterase family member 5)
- FAM20A (FAM20A golgi associated secretory pathway pseudokinase)
- FKBP5 (FKBP prolyl isomerase 5)
- FPR1 (formyl peptide receptor 1)
- GLUL (glutamate-ammonia ligase)
- GPX3 (glutathione peroxidase 3)
- H2AC6 (H2A clustered histone 6)
- HIPK2 (homeodomain interacting protein kinase 2)
- HS3ST2 (heparan sulfate-glucosamine 3-sulfotransferase 2)
- HSD11B1 (hydroxysteroid 11-beta dehydrogenase 1)
- IBSP (integrin binding sialoprotein)
- ID1 (inhibitor of DNA binding 1)
- IL1R2 (interleukin 1 receptor type 2)
- ITGA10 (integrin subunit alpha 10)
- KYNU (kynureninase)
- LAMA2 (laminin subunit alpha 2)
- MAOA (monoamine oxidase A)
- MT1E (metallothionein 1E)
- MT1F (metallothionein 1F)
- MT1G (metallothionein 1G)
- MT1X (metallothionein 1X)
- NEBL (nebulette)
- NRCAM (neuronal cell adhesion molecule)
- RUNX2 (RUNX family transcription factor 2)
- SERPINF1 (serpin family F member 1)
- SNED1 (sushi, nidogen and EGF like domains 1)
- SORBS1 (sorbin and SH3 domain containing 1)
- SRPX (sushi repeat containing protein X-linked)
- TIMP4 (TIMP metallopeptidase inhibitor 4)
- TLR2 (toll like receptor 2)
- TMEM38B (transmembrane protein 38B)
- ZBTB16 (zinc finger and BTB domain containing 16)
